# delayed hepatic development

Organism: Mus musculus (genes given as human orthologs)
Source: Harmonizome dataset MPO Gene-Phenotype Associations
Set type: phenotype
Association: gene-phenotype associations from phenotyping studies of knockout mice
Measurement: association by various assays depending on phenotype

late onset of the induction and/or differentiation of the liver (Mammalian Phenotype Ontology, MP_0000597)

Genes (11):
- FAM20B (FAM20B glycosaminoglycan xylosylkinase)
- DNM1L (dynamin 1L)
- ICMT (isoprenylcysteine carboxyl methyltransferase)
- RXRA (retinoid X receptor alpha)
- MEN1 (menin 1)
- ELOA (elongin A)
- BMP4 (bone morphogenetic protein 4)
- PEX11B (peroxisomal biogenesis factor 11 beta)
- NF1 (neurofibromin 1)
- TGFB1 (transforming growth factor beta 1)
- PTK2 (protein tyrosine kinase 2)

Link: http://www.informatics.jax.org/searches/Phat.cgi?id=MP:0000597
